Disease: immunodeficiency 43
Species: Homo sapiens
Database: Alliance of Genome Resources disease annotations
Description: A primary immunodeficiency disease characterized by recurrent infections, reduced serum concentrations of immunoglobulin G and albumin due to rapid degradation of these proteins, abnormal renal or liver function, and excessive gastrointestinal protein that has material basis in homozygous or compound heterozygous mutation in B2M on chromosome 15q21.1.
Identifier: DOID:0111981
Synonyms: B2M deficiency; BETA-2-MICROGLOBULIN DEFICIENCY; hypercatabolic hypoproteinemia; IMD43
Parent terms: is a autosomal recessive disease; is a primary immunodeficiency disease; is a inherited metabolic disorder
Evidence codes: IAGP association of genotype and phenotype

Associated genes (1):
- B2M (beta-2-microglobulin): implicated, IAGP
